Phenotype: Keratoconjunctivitis
Species: Homo sapiens
Database: Human Phenotype Ontology gene annotations
Description: Inflammation of the cornea and conjunctiva.
Identifier: HP:0001096
Parent terms: is a Keratitis; is a Conjunctivitis
Child terms with annotated genes: Keratoconjunctivitis sicca (59)

Genes with this phenotype in their diseases (10):
- GATA1 (GATA binding protein 1): Congenital erythropoietic porphyria (ORPHA:79277, very rare)
- FGFR2 (fibroblast growth factor receptor 2): Lacrimoauriculodentodigital syndrome (ORPHA:2363, occasional)
- UROS (uroporphyrinogen III synthase): Congenital erythropoietic porphyria (ORPHA:79277, very rare)
- FGF10 (fibroblast growth factor 10): Lacrimoauriculodentodigital syndrome (ORPHA:2363, occasional)
- SREBF1 (sterol regulatory element binding transcription factor 1): hereditary mucoepithelial dysplasia (OMIM:158310, 5/7)
- FGFR3 (fibroblast growth factor receptor 3): Lacrimoauriculodentodigital syndrome (ORPHA:2363, occasional)
- AIRE (autoimmune regulator): Autoimmune polyendocrinopathy type 1 (ORPHA:3453, frequent); autoimmune polyendocrine syndrome type 1 (OMIM:240300, 8/29)
- TP63 (tumor protein p63): EEC syndrome (ORPHA:1896, frequent)
- UROD (uroporphyrinogen decarboxylase): Hepatoerythropoietic porphyria (ORPHA:95159, very rare)
- HLCS (holocarboxylase synthetase): Holocarboxylase synthetase deficiency (ORPHA:79242, very frequent)

Further genes annotated to more specific terms (55):
AAAS, AARS1, AEBP1, ATP2A2, BTNL2, C4A, CARS1, CCR1, COL17A1, DBR1, ERAP1, ERCC2, ERCC3, ERCC6, ERCC8, FAS, FBN1, FOXC1, GJB2, GJB6, GMPPA, GSN, GTF2E2, GTF2H5, HLA-B,
HLA-DRB1, HPD, IARS2, IFNGR1, IL10, IL12A, IL12A-AS1, IL23R, KLRC4, LBR, LYZ, MAB21L1, MEFV, MPLKIP, MTTP, NLRP1, NOD2, PAX6, PTCRA, RECQL, RNF113A, RNF125, SCN9A, STAT4, TARS1,
TLR4, TRAPPC11, TRIM44, UBAC2, ZFX
